Organism: Caenorhabditis elegans
Source: Gene Ontology annotations
Aspect: cellular component
Evidence codes: IDA direct assay

Genes annotated directly (2):
- efa-6 (Exchange factor for Arf-6): located in, IDA PMID:26339988
- ptrn-1 (Patronin (microtubule-binding protein) homolog): located in, IDA PMID:26371552

GO term: microtubule minus-end
The end of a microtubule that does not preferentially grow (polymerize).
Identifier: GO:0036449
Synonyms: microtubule minus end
Parent terms: is a microtubule end
